Organism: Mus musculus
Source: miEAA, GO Annotations indirect mature

microRNAs (7):
- mmu-miR-1968-5p
- mmu-miR-466l-5p
- mmu-miR-340-5p
- mmu-miR-466i-5p
- mmu-miR-466k
- mmu-miR-466d-5p
- mmu-miR-3102-5p

microRNA set: negative regulation of mitochondrial depolarization (GO:0051902)
